Structure: stratum opticum
Species: Danio rerio
Database: Alliance of Genome Resources curated wild-type expression
Description: Portion of tissue that is the most superficial layer of the tectal neuropil closest to the eye target of the retinal axons.
Identifier: ZFA:0001349
Synonyms: strata opticum
Parent terms: is a anatomical entity; is a portion of tissue; part of tectal neuropile
Aspect: zebrafish anatomy

Genes expressed here (7):
- inab (internexin neuronal intermediate filament protein, alpha b): (Adult, immunohistochemistry) PMID:30387501
- reln (reelin): (Juvenile:Days 30-44, immunohistochemistry) PMID:31323192; (Adult, immunohistochemistry) PMID:31323192
- mpz (myelin protein zero): (Adult, immunohistochemistry) PMID:21452240
- inaa (internexin neuronal intermediate filament protein, alpha a): (Adult, immunohistochemistry) PMID:30387501
- pink1 (PTEN induced kinase 1): (Adult, immunohistochemistry) PMID:20600915
- adra2a (adrenoceptor alpha 2A): (Adult, immunohistochemistry) PMID:18300261
- abhd12 (abhydrolase domain containing 12, lysophospholipase): (Adult, RNA in situ) PMID:27890673
